TCF3
Homo sapiens, Enrichr library BioPlex 2017

Set type: proteins that physically interact with the named protein or belong to its complex
Resource: http://bioplex.hms.harvard.edu/

Genes (10):
- FERD3L (Fer3 like bHLH transcription factor)
- MYOG (myogenin)
- FKBP9 (FKBP prolyl isomerase 9)
- TCF4 (transcription factor 4)
- MESP2 (mesoderm posterior bHLH transcription factor 2)
- NEUROG3 (neurogenin 3)
- NEUROD1 (neuronal differentiation 1)
- COLGALT2 (collagen beta(1-O)galactosyltransferase 2)
- ID2 (inhibitor of DNA binding 2)
- MYF6 (myogenic factor 6)
